Gene-disease associations from all sources, text mining included, DisGeNET
Organism: Homo sapiens

Aphasia, Semantic: L1CAM, PLAT
Aphasia, Syntactical: L1CAM, PLAT
Aphonia: SDHC, SDHD, SDHAF2, FOXP1
Apical myocardial infarction: MMP2
Aplasia cutis congenita on trunk or limbs: ARHGAP31
Aplasia cutis congenita over posterior parietal area: ARHGAP31
Aplasia cutis congenita over the scalp vertex: BMS1, DLL4, MCTP2
Aplasia of Lacrimal and Salivary Glands: FGF10
Aplasia of metacarpal bones: RECQL4, SALL4, LMBR1
Aplasia of optic nerve: PAX6, CYP26A1, MSX2
Aplasia of the 1st metacarpal: SHH, TRIO, FIG4, VAC14, LMBR1
Aplasia of the 2nd metacarpal: GLI3
Aplasia of the 4th metacarpal: GLI3
Aplasia of the abdominal wall musculature: CHRM3
Aplasia of the bladder: ITGA6, ITGB4, PLEC, FREM2
Aplasia of the distal phalanges of the hand: FIG4, VAC14
Aplasia of the distal phalanx of the hallux: FIG4, VAC14
Aplasia of the epiglottis: EIF4A3, C2CD3
Aplasia of the inferior half of the cerebellar vermis: WDR81
Aplasia of the maxilla: EDA
Aplasia of the middle phalanges of the toes: BMPR1B, GDF5
Aplasia of the middle phalanx of the hand: MEGF8, LMNA
Aplasia of the parotid gland: FGF10, FGFR3, FGFR2
Aplasia of the pectoralis major muscle: REV3L, TBX5, TBX3, PLXND1, MYMK
Aplasia of the phalanges of the 3rd toe: LMNA
Aplasia of the phalanges of the hand: LMBR1
Aplasia of the proximal phalanges of the hand: BMPR1B
Aplasia of the sweat glands: CHUK, NFKBIA
Aplasia of the tarsal bones: LMBR1
Aplasia of the ulna: TBX3, WNT7A, LMBR1, ESCO2
Aplasia of the vagina: PAX3, WNT4
Aplasia/Hypoplasia affecting the eye: DHCR7, HSPG2, RMRP, TBCE
Aplasia/Hypoplasia involving the carpal bones: WNT7A
Aplasia/Hypoplasia involving the central nervous system: ASPA, FOXG1
Aplasia/Hypoplasia of metatarsal bones: WNT7A, GDF5, TP63
Aplasia/Hypoplasia of the 1st metacarpal: BMPR1B, GDF5
Aplasia/Hypoplasia of the 3rd toe: SALL1, DACT1
Aplasia/Hypoplasia of the 5th finger: WNT7A
Aplasia/Hypoplasia of the capital femoral epiphysis: COL11A2
Aplasia/Hypoplasia of the clavicles: LMNA, PURA, FIG4, ZMPSTE24, VAC14
